Organism: Homo sapiens
Source: Enrichr library Virus-Host PPI P-HIPSTer 2020
Set type: human proteins that interact, or are predicted to interact, with a virus or viral protein
Resource: http://phipster.org/

Genes (18):
- ATM (ATM serine/threonine kinase)
- SUMO1 (small ubiquitin like modifier 1)
- BAG3 (BAG cochaperone 3)
- YWHAB (tyrosine 3-monooxygenase/tryptophan 5-monooxygenase activation protein beta)
- FN1 (fibronectin 1)
- STAT3 (signal transducer and activator of transcription 3)
- TUBB (tubulin beta class I)
- YWHAZ (tyrosine 3-monooxygenase/tryptophan 5-monooxygenase activation protein zeta)
- SRC (SRC proto-oncogene, non-receptor tyrosine kinase)
- STAT1 (signal transducer and activator of transcription 1)
- YWHAE (tyrosine 3-monooxygenase/tryptophan 5-monooxygenase activation protein epsilon)
- YWHAG (tyrosine 3-monooxygenase/tryptophan 5-monooxygenase activation protein gamma)
- YWHAQ (tyrosine 3-monooxygenase/tryptophan 5-monooxygenase activation protein theta)
- YWHAH (tyrosine 3-monooxygenase/tryptophan 5-monooxygenase activation protein eta)
- CTNNB1 (catenin beta 1)
- VARS1 (valyl-tRNA synthetase 1)
- GRB2 (growth factor receptor bound protein 2)
- TUBA1A (tubulin alpha 1a)

Gene list: Molluscum contagiosum virus subtype 1 MC087R (gene: MC087R)
